# PMC8520927-Data Sheet 1.docx-0-ACVR1B ACVR1B

Organism: Homo sapiens
Source: Enrichr library Rummagene kinases
Set type: gene sets mined from supplementary tables of open-access papers
Resource: https://rummagene.com/

Genes (17):
- ATF4 (activating transcription factor 4)
- ATG16L1 (autophagy related 16 like 1)
- BID (BH3 interacting domain death agonist)
- CISD2 (CDGSH iron sulfur domain 2)
- DUOX2 (dual oxidase 2)
- GABARAPL1 (GABA type A receptor associated protein like 1)
- GABARAPL3 (GABA type A receptor associated protein like 3 (pseudogene))
- GPX4 (glutathione peroxidase 4)
- GSS (glutathione synthetase)
- IFNG (interferon gamma)
- MAP1LC3A (microtubule associated protein 1 light chain 3 alpha)
- NFS1 (NFS1 cysteine desulfurase)
- NOX3 (NADPH oxidase 3)
- PRKAA2 (protein kinase AMP-activated catalytic subunit alpha 2)
- SLC3A2 (solute carrier family 3 member 2)
- TF (transferrin)
- WIPI1 (WD repeat domain, phosphoinositide interacting 1)

Study: PMC8520927
